# albendazole

Organism: Homo sapiens
Source: DSigDB
Evidence: ChEMBL activity

Targets (1):
- CYP1A2 (cytochrome P450 family 1 subfamily A member 2): AC50 398.11 nM
